Disease: multiple epiphyseal dysplasia 7
Species: Drosophila melanogaster
Database: Alliance of Genome Resources disease annotations
Description: A multiple epiphyseal dysplasia that has material basis in homozygous mutation in the CANT1 gene on chromosome 17q25.
Identifier: DOID:0070302
Synonyms: EDM7
Parent terms: is a autosomal recessive disease; is a multiple epiphyseal dysplasia
Evidence codes: IEA electronic annotation

Associated genes (1):
- CG5276 (uncharacterized protein): implicated via orthology, IEA based on CANT1 (Hsa)
